Dendritic Cell Sarcoma, Interdigitating
Homo sapiens, DisGeNET, all sources

UMLS: C1260326
Class: Neoplastic Process

Score below 0.1, mostly text-mined (8):
- BRAF (B-Raf proto-oncogene, serine/threonine kinase)
- BCL2 (BCL2 apoptosis regulator)
- EZH2 (enhancer of zeste 2 polycomb repressive complex 2 subunit)
- IGH (immunoglobulin heavy locus)
- MYC (MYC proto-oncogene, bHLH transcription factor)
- SOX10 (SRY-box transcription factor 10)
- STAT3 (signal transducer and activator of transcription 3)
- SLC35B2 (solute carrier family 35 member B2)
